Organism: Homo sapiens
Source: ChEA3 tissue library, all tissues
Content: genes co-expressed with the factor in samples of this tissue

Co-expressed genes (300):
PCDHA5, RP11-694O4.1, TTPAL, MARCKSL1P2, FAM107A, PLD5, RP11-617J18.1, HTATSF1P1, Z97634.3, CNTLN, CEP43, FOXP1, RP11-229P13.2, RP11-628J14.1, RP11-358L22.2, ARIH1, ZBTB8A, TAC3, ONECUT2, RP11-346I3.2, AC005752.10, RILPL1, STPG1, UNCX, ZNF414,
NUCLEOLINP1, ZBTB8B, CMB9-22P13.1, RP11-10O17.1, NABP1, PCDHB1, RP11-15G8.1, ASPA, CRABP1, MOGAT3, AC073065.3, GFPT1, SAG, OPRD1, KB-1980E6.2, GTF2IP13, NOVA2, NEFM, RSKR, ANKS1B, UGT2B11, SPECC1, ZNF26, CIBAR1P2, TMEM213,
GTF2H5, RP11-179A10.2, TRIM73, PDZD7, TRIML2, KCNG4, PGM5P2, MLLT3, TCF23, NTNG1, FIMP1, ZNF382, CTD-2521M24.4, MAP6, ZNF891, RNFT2, SCAND2P, ZNF835, CA5A, CPEB1, CDKN1C, NUGGC, HNRNPA1P54, GPR155, RPLP0P2,
ZNF527, GNRHR2, ZNF793, ZNF579, HINFP, H4C15, MAP1B, FAM124A, SHOX, MCF2L2, ZNF674, GRK4, PHC3, NPFFR1, CACNA1A, SPATA17, SPP2, ZNF785, MORN3, NPIPA3, RP11-307A17.2, CEP41, PRSS27, ARHGEF26, TMEM266,
RP11-350G24.2, NHLH1, BPNT1, KIAA1210, CATSPERG, GPALPP1, C1orf167, RPL32P3, DMAC2L, ZNF99, GPC2, LYRM1, SLC60A2P1, CTD-2299E8.1, CNR2, KCTD19, ZNF70, ZC3H18, DISP2, RHD, SPATA4, NEFMP1, MARVELD2, RPS6KA5, ADAM29,
ATCAY, AC156455.2, IGHVII-30-43, RP11-111M22.2, NCR1, STMN2, RP11-473P24.2, ATP8B3, SUZ12P1, ZNF716, TMEM78, SANBR, C2orf81, OLA1P3, IFNL3P1, RP11-462B18.1, CACNB4, ZNF557, AVL9, GPR35, AC016712.1, MACC1, BMPR1B, DRAXIN, RGS16,
PGBD4, TBC1D7, PAQR7, SLC29A4, GPM6A, SRGAP3, TSLIG3C, ASIC1, ARID3A, HERC2P5, PPP5D1P, GRAMD4P3, KLLN, ZNHIT1, AP003068.18, ADAMTSL3, PCDHA4, BTBD7P1, HNRNPA1P40, P2RX5-TAX1BP3, TOGARAM2, MAGI2, SPINK9, SLC25A16, CREG2,
SCIN, SLC9A4, MIXL1, GSTO2, LRRC74B, CACNA1D, LYRM4, TSLIG1, EFCAB11, HMGN1P14, NIFKP4, GPLD1, XKR4, APOBEC3D, RP11-290O12.1, SLITRK2, FAM221A, PDE6A, HERC2P8, HCAR1, MPV17L, ATP1A4, ZNF713, PLEKHA3, KCNMB1,
NOG, PPIL6, ALG14, FFAR4, FAXC, COA8, USHBP1, TTC7B, TFDP2, ZC3H8, SLC4A8, PLA2R1, ZNF836, CFAP92, LMOD3, CCDC30, CTC-281F24.3, PDX1, AC110926.4, IFT22, STK3, SEC14L6, EML6, TMEM192, BCRP3,
CROCCP3, SIX3, ACKR2, CELF5, RIC3, INO80C, YIPF4, MAS1, MC5R, PAAF1, AP006285.1, AP006285.2, RP11-503N18.5, CFAP74, ZFP14, ARL10, ZNF8, GNG3, CRX, SCRT1, GTF2IRD2, DRD2, TUBGCP4, SVOP, SCLY,
RP11-484L7.1, YWHAQP5, NICOL1, ARHGEF9, LPIN3, SDCCAG8, TLCD2, PKD1L2, RPS6KL1, RPAIN, NAV1, RP11-24B13.2, NXPE3, CPT1C, GDAP1L1, ZNF605, RP11-113I24.1, CCNB3P1, RP11-93O17.2, MEX3A, CATSPER2, POLN, ARL17B, NOS1, RP11-77H9.1,
KCNJ6, AP4S1, TIMM29, FAM228B, PROX1, ADGRD2, NDUFV3, ZNF19, C5AR2, OPA3, CHST5, COG7, RP11-325O24.5, CTD-2206N4.4, LIPH, TMEM212, SLC19A4P, ZDHHC15, TMEM105, KIR3DX1, TRIM72, CRPPA, ZNF396, CCDC122, RP11-43P5.1

Transcription factor: ONECUT3 (one cut homeobox 3)
